# Lung Matrix Fibroblast 2 (id:364)

Organism: Homo sapiens
Source: Enrichr library HuBMAP ASCT plus B augmented w RNAseq Coexpression
Set type: marker genes of a cell type
Resource: https://hubmapconsortium.github.io/ccf-asct-reporter/

Genes (99):
- ABCA8 (ATP binding cassette subfamily A member 8)
- ABI3BP (ABI family member 3 binding protein)
- ACTA2 (actin alpha 2, smooth muscle)
- ADAM33 (ADAM metallopeptidase domain 33)
- ADAMTS2 (ADAM metallopeptidase with thrombospondin type 1 motif 2)
- ADAMTS5 (ADAM metallopeptidase with thrombospondin type 1 motif 5)
- ADGRL4 (adhesion G protein-coupled receptor L4)
- ADH1B (alcohol dehydrogenase 1B (class I), beta polypeptide)
- ANGPTL1 (angiopoietin like 1)
- AQP1 (aquaporin 1 (Colton blood group))
- ASPN (asporin)
- C1QTNF1 (C1q and TNF related 1)
- C1R (complement C1r)
- C1S (complement C1s)
- CASQ2 (calsequestrin 2)
- CCDC80 (coiled-coil domain containing 80)
- CILP (cartilage intermediate layer protein)
- CLEC3B (C-type lectin domain family 3 member B)
- CLMP (CXADR like cell adhesion molecule)
- COL12A1 (collagen type XII alpha 1 chain)
- COL14A1 (collagen type XIV alpha 1 chain)
- COL15A1 (collagen type XV alpha 1 chain)
- COL16A1 (collagen type XVI alpha 1 chain)
- COL1A1 (collagen type I alpha 1 chain)
- COL1A2 (collagen type I alpha 2 chain)
- COL3A1 (collagen type III alpha 1 chain)
- COL6A3 (collagen type VI alpha 3 chain)
- COX7A1 (cytochrome c oxidase subunit 7A1)
- CPXM2 (carboxypeptidase X, M14 family member 2)
- CRYAB (crystallin alpha B)
- CXCL12 (C-X-C motif chemokine ligand 12)
- CYBRD1 (cytochrome b reductase 1)
- DCN (decorin)
- DDR2 (discoidin domain receptor tyrosine kinase 2)
- DES (desmin)
- DIO2 (iodothyronine deiodinase 2)
- DPT (dermatopontin)
- ECM2 (extracellular matrix protein 2)
- EDNRA (endothelin receptor type A)
- EGFLAM (EGF like, fibronectin type III and laminin G domains)
- ELN (elastin)
- FAM180A (family with sequence similarity 180 member A)
- FAP (fibroblast activation protein alpha)
- FBLN1 (fibulin 1)
- FBLN2 (fibulin 2)
- FBN1 (fibrillin 1)
- FGF7 (fibroblast growth factor 7)
- FHL5 (four and a half LIM domains 5)
- FIBIN (fin bud initiation factor homolog)
- FMO2 (flavin containing dimethylaniline monoxygenase 2)
- FMOD (fibromodulin)
- FNDC1 (fibronectin type III domain containing 1)
- GALNT15 (polypeptide N-acetylgalactosaminyltransferase 15)
- GLT8D2 (glycosyltransferase 8 domain containing 2)
- HSPB2 (heat shock protein family B (small) member 2)
- HSPB2-C11orf52 (HSPB2-C11orf52 readthrough (NMD candidate))
- HSPB6 (heat shock protein family B (small) member 6)
- HSPB7 (heat shock protein family B (small) member 7)
- ISLR (immunoglobulin superfamily containing leucine rich repeat)
- ITGBL1 (integrin subunit beta like 1)
- ITIH5 (inter-alpha-trypsin inhibitor heavy chain 5)
- LAMA2 (laminin subunit alpha 2)
- LAMA4 (laminin subunit alpha 4)
- LMOD1 (leiomodin 1)
- LRRN4CL (LRRN4 C-terminal like)
- LUM (lumican)
- MEDAG (mesenteric estrogen dependent adipogenesis)
- MEOX2 (mesenchyme homeobox 2)
- MFAP4 (microfibril associated protein 4)
- MFAP5 (microfibril associated protein 5)
- MGP (matrix Gla protein)
- MRGPRF (MAS related GPR family member F)
- MXRA5 (matrix remodeling associated 5)
- MYOC (myocilin)
- MYOCD (myocardin)
- NNMT (nicotinamide N-methyltransferase)
- OGN (osteoglycin)
- OLFML1 (olfactomedin like 1)
- OMD (osteomodulin)
- PDGFRA (platelet derived growth factor receptor alpha)
- PDGFRB (platelet derived growth factor receptor beta)
- PLA2R1 (phospholipase A2 receptor 1)
- PLAC9 (placenta associated 9)
- PODN (podocan)
- POSTN (periostin)
- PRELP (proline and arginine rich end leucine rich repeat protein)
- PRRX1 (paired related homeobox 1)
- RSPO3 (R-spondin 3)
- SCARA5 (scavenger receptor class A member 5)
- SFRP4 (secreted frizzled related protein 4)
- SGCD (sarcoglycan delta)
- SLIT3 (slit guidance ligand 3)
- SOD3 (superoxide dismutase 3)
- SSPN (sarcospan)
- SVEP1 (sushi, von Willebrand factor type A, EGF and pentraxin domain containing 1)
- SYNPO2 (synaptopodin 2)
- TNXB (tenascin XB)
- TWIST2 (twist family bHLH transcription factor 2)
- VIT (vitrin)
